Organism: Homo sapiens
Source: Harmonizome dataset COSMIC Cell Line Gene CNV Profiles
Set type: cell line
Association: gene-cell line associations by copy number variation of gene across cell lines
Measurement: copy number variation by microarray

High copy number (6):
IGHG1, IGHE, IGHD, ADAM6, FAM30A, LINC00226

Low copy number (69):
TMPRSS11E, MIR622, NSF, LRRC37A, LRRC37A2, NSUN3, PROS1, ARL13B, STX19, DHFR2, LOC100506274, LOC645949, TBC1D5, LINC00487, SGO1, LOC339862, KAT2B, EFHB, CMPK2, MIR4791, KCNH8, RAB5A, PP2D1, RSAD2, SATB1,
SGO1-AS1, GRM7, MIR128-2, ARPP21, SUCLG2, NGLY1, KBTBD8, MIR4442, MIR4272, LINC00692, OXSM, RARB, MIR4444-1, TAFA1, GBE1, GRASLND, RNF144A, MIR1324, CNTN3, MIR4273, CNTN4-AS2, CGGBP1, ZNF717, FLJ20518, HTR1F,
CRBN, TOP2B, C3orf38, TRNT1, ZNF654, ROBO2, CADM2-AS2, ROBO1, MIR5688, CNTN6, CADM2, CNTN4, IL5RA, EPHA3, NSFP1, ARL17A, FAM86DP, OR52N5, OR52N1

Gene list: OMC-1
A immortal human uterine cervix-derived cell line cell that has the characteristics: Japanese cervix squamous cell carcinoma. Once said TA-4 positive. (Cell Line Ontology, CLO_0050939)
